Organism: Homo sapiens
Source: ChEA3 tissue library, upper GI
Content: genes co-expressed with the factor in samples of this tissue

Co-expressed genes (300):
RP3-399J4.2, RPL30P4, RP11-393I2.2, RPS27P27, UBA52P8, AL132640.1, RP11-256K7.1, AC136612.1, PHF24, RPL30P12, IGFN1, OR7E29P, RPL7P50, FDPSP8, RP11-151H2.3, AC073551.1, PRL, CYB561D2, FBXL9P, RP11-756P10.3, DCAF4L2, RP11-545E8.1, RP11-731J8.1, RP11-804M7.1, OR7E46P,
TNNI3K, EDEM2, RLF, XKR7, GID4, RPSAP54, BRAFP1, EEF1B2P7, RPL21P120, RPL21P1, CENPO, RNASE1, RPL34P26, GPR171, SUPT20HL1, RP11-548K12.2, RPL11P5, CCDC152, TMEM69, RP11-1016B18.1, TNF, RP11-101O6.2, MRPS36P1, RP11-613M10.8, CTC-563A5.4,
CD300LB, OR8B7P, ZNF577, CTD-2290C23.2, RP11-157G21.2, KIF28P, CCNE2, ADGRG5, SCB-64M4.1, IRAK4, RPL23AP48, RP11-89K11.1, PRDM14, RPS18P6, SPON2, RPL13AP3, KCNK15, BACE1, GPR183, VASH2, TBC1D27P, CCR5, ASB16, RP11-231P20.2, SIGLEC7,
FCGRT, TFEC, RFTN2, FPR1, CCNC, FOLR2, HSPA8P14, PSTPIP2, SNTB1, ZNF581, NCF4, SFSWAP, EEA1, RNF146, RPL6P7, RP3-522P13.1, FOXL1, RP11-58A11.2, RP11-234A1.1, RP11-400K9.1, GPR34, HHEX, ANKRD20A19P, HCST, CMTM3,
RP11-429P3.2, RPL23AP19, RP11-368M16.6, SCO2, HPCAL4, ZNF813, PAIP2B, CCNJL, PLD4, WDFY4, HRC, MS4A4A, RPL13P2, LYVE1, CNOT2, CTC-398G3.2, NANP, PCMTD2, FKTN, STRC, IL4I1, KRT10-AS1, ZFYVE28, RPL34P6, LTC4S,
LAIR1, HEXB, RCSD1, OXA1L, OLA1P2, CD81, VSIG4, ZNF385C, CCDC8, DACH2, KDM5C, ZNF430, GPATCH1, TBC1D5, OCIAD1, RP11-151F5.2, DNAJB7, SC22CB-1E7.1, TMEM150C, GHR, ALPL, ENPP6, FAM209B, TICAM2, FAM9C,
TCEAL8, AC010412.1, AC022405.1, PRKCE, FAM161B, HPGDS, KLHDC7B, LPAR6, L3HYPDH, DOK2, PDE11A, TMEM135, EEF1B2P6, ZNF124, KLF2, VMO1, PRDM9, SEPTIN12, GRIK5, ASMTL, RPL15P3, AC104634.3, RPS4XP2, C1orf210, MED26,
PRPF4, RPL10AP6, RPL5P11, BMP1, RP11-134K1.2, ATF5, P2RY14, RP11-297L17.6, ODAPH, SLC49A3, CLEC11A, CSF1R, TNFRSF11A, FTLP6, RBM27, HLA-DPB2, AC079250.1, RP11-120B7.1, RPL3P1, ATPSCKMT, TBK1, TYROBP, SCN4B, RNASE6, CHSY1,
AMY2A, AC004453.8, LARP7P3, RPL29P11, RP11-1029M24.1, BIRC2, CTD-3233P19.7, CDH15, PRR16, RP11-56H7.2, CTD-2509G16.1, TBC1D3F, ADGRB2, TNFRSF11B, CXCR4, RBIS, L34079.2, RP11-470B22.1, CLEC4C, GCGR, TMEM60, RHOT1, ST8SIA4, AP000361.2, CD86,
LTBP4, TWF2, RP11-270C12.3, PIK3AP1, FABP5P2, KRT8P40, CCDC68, HNRNPH1P1, WDR41, RP11-419L20.2, BMS1P13, MAF, MS4A7, SRPK2P1, RP11-777B9.1, ATP5MC1P7, RPL24P8, RGL1, EEF1GP8, ZNF25, FFAR1, RP11-299J3.6, TCTN3, ZNF683, IL10RA,
ADAM3A, RNF144B, TM2D3, NAT9, AC008171.1, FAR1P1, TLR1, PRSS2, CTD-2027I19.2, SP2, KRT18P25, TACR3, RP11-492M23.2, B4GALNT4, CALCOCO2, RP11-204K16.1, EAF2, ZFPM1, CHM, AC008759.1, PAXBP1, IGDCC4, CD36, AMOT, RIMKLBP2,
FES, SLC46A3, RPL7AP34, RP11-20O24.4, PKDCC, DIRAS1, CYTH4, AC074117.13, RPL30, CH507-9B2.5, OVGP1, IL15RA, RP11-140L24.3, RP11-278J20.2, CYS1, RPS2P24, DPEP2, FMNL1, SLC30A2, HIP1, SARS2, ZCCHC4, RPL31P63, NDST4, RP4-800G7.2

Transcription factor: HESX1 (HESX homeobox 1)
